Set: Terfenadine
Species: Homo sapiens
Database: Harmonizome dataset CTD Gene-Chemical Interactions
Link: http://ctdbase.org/detail.go?type=chem&acc=D016593
Set type: chemical
Association: gene-chemical associations by manual literature curation
Measurement: association by literature curation

Genes (34):
- ABCB1 (ATP binding cassette subfamily B member 1)
- ABCB11 (ATP binding cassette subfamily B member 11)
- ABCC8 (ATP binding cassette subfamily C member 8)
- AKT1 (AKT serine/threonine kinase 1)
- BAX (BCL2 associated X, apoptosis regulator)
- BCL2 (BCL2 apoptosis regulator)
- CASP2 (caspase 2)
- CASP3 (caspase 3)
- CASP6 (caspase 6)
- CASP8 (caspase 8)
- CASP9 (caspase 9)
- CD82 (CD82 molecule)
- CDKN1A (cyclin dependent kinase inhibitor 1A)
- CDKN1B (cyclin dependent kinase inhibitor 1B)
- CYP2J2 (cytochrome P450 family 2 subfamily J member 2)
- CYP3A4 (cytochrome P450 family 3 subfamily A member 4)
- CYP3A5 (cytochrome P450 family 3 subfamily A member 5)
- EGFR (epidermal growth factor receptor)
- HRH1 (histamine receptor H1)
- IL10 (interleukin 10)
- IL13 (interleukin 13)
- IL2 (interleukin 2)
- IL4 (interleukin 4)
- IL5 (interleukin 5)
- KCNA5 (potassium voltage-gated channel subfamily A member 5)
- KCNE1 (potassium voltage-gated channel subfamily E regulatory subunit 1)
- KCNH2 (potassium voltage-gated channel subfamily H member 2)
- KCNJ11 (potassium inwardly rectifying channel subfamily J member 11)
- KCNQ1 (potassium voltage-gated channel subfamily Q member 1)
- NME1 (NME/NM23 nucleoside diphosphate kinase 1)
- PTH (parathyroid hormone)
- RPS6 (ribosomal protein S6)
- TNF (tumor necrosis factor)
- TP53 (tumor protein p53)
